Phenotype: cystic bulge
Species: Drosophila melanogaster
Database: FlyBase phenotype annotations (phenotypic class, or the anatomical structure affected)
Description: Individualization of spermatids takes place within this bulge - a membrane-cytoskeletal complex that resolves the shared membrane of the spermatid bundle into individual membranes encasing each spermatid and which progresses along the entire length of the spermatid bundle, from head to tail.
Identifier: FBbt:10005989
Parent terms: is a multi-cell-component structure; is a male-specific anatomical entity; part of individualization stage spermatid

Genes whose perturbation gives this phenotype (30):
- Dark (Death-associated APAF1-related killer): Dark<P46> PMID:16362035; Dark<L46> PMID:16362035; Dark<N28> PMID:16362035
- ntc (nutcracker): ntc<ms771> PMID:20392747
- spag4 (sperm-associated antigen 4): spag4<unspecified> PMID:20647369; spag4<6> PMID:30601696
- Rsbp15 (Radial spoke binding protein 15): Rsbp15<KO> PMID:31281031
- CG9899 (uncharacterized protein): Ctr9L<LF> PMID:40763999
- fan (farinelli): fan<KO> PMID:20943709; fan<RNAi.βTub85D> PMID:20943709
- CNT1 (Concentrative nucleoside transporter 1): CNT1<FD> PMID:36105362
- soti (scotti): soti<d01837-f02605> PMID:18434411
- nsr (novel spermatogenesis regulator): nsr<null> PMID:21203494
- ctp (cut up): ctp<DIIA82> PMID:15829565; ctp<exc39> PMID:15829565; ctp<ins1> PMID:15829565
- Grip163 (Grip163): Grip163<Δ11> (absent) PMID:39448788
- Dronc (Death regulator Nedd2-like caspase): Dronc<I24> PMID:16362035; Dronc<I29> PMID:16362035; Dronc<L32> PMID:16362035
- porin (porin): porin<A2> PMID:20949033
- salto (salto): salto<1> PMID:30601696
- Tssk (Testis-specific serine/threonine kinase): Tssk<KO> PMID:37149634
- Pif1A (PFTAIRE-interacting factor 1A): Pif1A<Z3-5009> (absent) PMID:35328431; Pif1A<1> PMID:30741974
- sw (short wing): sw<1> PMID:15829565
- eIF4E5 (eukaryotic translation initiation factor 4E5): eIF4E5<D19a> PMID:36695474; eIF4E5<B8b> PMID:36695474; eIF4E5<B8a> PMID:36695474
- Mst77F (Male-specific transcript 77F): Mst77F<KO> PMID:37149634; Mst77F<Δ2> (spermatogenesis) PMID:27810970; Mst77F<Δ3> (spermatogenesis) PMID:27810970; 1 more
- CG31802 (uncharacterized protein): CG31802<KO> PMID:39739532
- CG4511 (uncharacterized protein): PhLP3<EY13373> (absent) PMID:39480878
- Bug22 (Basal body up regulated gene 22): Bug22<KO> PMID:24414207
- Prosalpha6T (Proteasome alpha6 subunit, Testis-specific): Prosα6T<1> PMID:17728345
- Dis3l2 (Dis3 like 3'-5' exoribonuclease 2): Dis3l2<SK5> PMID:27974621
- narya (narya): narya<JJ6> PMID:37124137; narya<G4> PMID:37124137
- CG31546 (uncharacterized protein): CG31546<KO> PMID:39739532
- poe (purity of essence): poe<1> PMID:12737804
- eIF3m (eukaryotic translation initiation factor 3 subunit m): eIF3m<L> PMID:23913920
- p53 (p53): p53<E8> PMID:28945745
- Cds (CDP-diacylglycerol synthase): Cds<UM-8246-3> PMID:26791243
